Compound: 1009820-21-6
Species: Homo sapiens
Database: DSigDB
Evidence: PubChem bioassay activity

Targets (1):
- YES1 (YES proto-oncogene 1, Src family tyrosine kinase): Potency 0.4873 uM
